mir-3160
Homo sapiens, miEAA, miRBase Family precursor

microRNAs (2):
hsa-mir-3160-1, hsa-mir-3160-2
